Organism: Candida albicans SC5314
Source: Gene Ontology annotations
Aspect: cellular component
Evidence codes: IEA electronic annotation

Genes annotated directly: located in, IEA (5):
NUP85, SMC2, SSN3, TOP2, YCS4

GO term: euchromatin
A dispersed and relatively uncompacted form of chromatin that is in a transcription-competent conformation.
Identifier: GO:0000791
Synonyms: transcriptionally active chromatin
Parent terms: is a chromatin
